influence
Homo sapiens, Harmonizome dataset GeneRIF Biological Term Annotations

Set type: biological term
Association: gene-biological term associations from literature-supported statements describing functions of genes
Measurement: association by literature curation

Genes (1605):
EEF1A2 MT2A PRKCZ PPIA CXCL8 LGALS1 NFIC HLA-E NQO1 PPIL2 CBS CXCL5 NBN FRMD3 HCAR2 CACNA1C GRIN2B TNFRSF11A GNAS FKBP1B PPARA PRNP SPRY2 EFHC2 NOTCH1
CYSLTR1 SLC22A9 CYP24A1 TF MSH6 RUNX2 ABCA1 FOXP2 NPY1R RBL2 FGF7 RFC1 RHD TPH2 INS ARHGDIA JAKMIP1 IL27 TNFSF15 NR1H3 CREB1 SERPINC1 CLPTM1L TST PER2
CASP12 XRCC1 SFTPC POLR1H RORA FCN2 APOH ADH1A IFIT3 BDKRB2 SLC29A1 AXIN2 TGFBR1 ALDH1A2 SIGLEC8 RAD51 ADORA3 FMO3 ATP2A2 SLC12A3 CES1 GGCX MDM2 SOCS3 MIR499A
DOK6 ZIC3 APOE ITGB4 KCNA3 TCN2 TH LYZ UCN FYN CYP1A2 AGTR1 CASP9 ABCC10 LIN28B MTSS1 CCR1 ICOSLG TBC1D1 AHSP AQP3 SGMS1 MIR137 SCN5A HRAS
ATN1 DRD4 CSNK1D HLX NOTCH4 ING4 CBR1 ENPP1 NOX5 THBS1 FOS GP1BA PDE5A HNRNPM SCN1B CYP2C9 DHX9 LARP6 NRXN3 HINFP GATA4 UCN2 ATF3 FOLR1 BMP4
P2RY2 TAC1 NFE2L2 NCOA3 APOD LEMD3 GRIN1 TNFRSF10D RET BGLAP LGALS7 DPYD F8 PLXNB3 CTNND1 ANGPT2 TBP MLN ENDOG ATXN3 BMP7 AMY1A PTPRA CCR2 MS4A1
DPP4 HSPA4 GSK3B SERPINF1 LEP RPL22 MS4A2 IGF2R PON1 CYP2E1 C9orf72 NGB FBXW7 TRIM5 MIR502 PLA2G2A EP300 MSLN LRP8 AIRE DBH RUNX1 NFAT5 DRD1 KCNJ11
PKP2 PTN PRKAA2 KEAP1 TGFB1 AS3MT CLOCK ABCC8 IL20RA GDF5 VWF PIN1 AIP SORL1 FGFR4 CSF3R ERCC6 TYMS MS4A4A AGR2 NRXN1 UBE2L3 MYOC CTSL SACS
CHRNA5 ARL11 KLB PIK3CA LCK MAPK8 IL3 PEMT CLU ACP1 FCGR3A DDB2 POMC IL21 ADAM17 MTERF1 EN2 MLH1 TOP2B MTRR MIR375 LPO STK39 ADCY5 MCCC1
PTEN MIR34B ADAM10 SFRP4 EMD SCN2A SLC31A1 INHBB EDN1 SLC22A3 PNPLA3 FCGR2A IRF6 DLL4 FMR1 PYY YWHAB SSTR3 STAT4 PELP1 FADS3 NT5C2 SERPINA1 SLC44A2 ATXN1
RELA APAF1 CARD8 F2 PRLR IGF1 WASF3 BAD RAB2A MSTN TNNI3 SCGB1A1 CD14 TRPV1 ST2 CD70 TIMM8A SIGMAR1 BRAF CCK PPP1R15A TIMP2 REST SLC18A1 FCER1A
ERVW-1 ARMS2 CYP2R1 UGT2B17 EPHX1 HIF1AN WWC1 GATA2 IRS2 AHR OGA ACE2 TAS1R3 CHRNA9 KLRC1 TNIP1 ADM NUCLEOLIN CIB1 MAPK14 COL1A1 MIR183 EBAG9 IL7 PML
ATG5 GRN XPO1 CAV1 CSF2 SLC30A7 ABCA4 COL2A1 TIMP1 MYO5A MT-ND6 AKR1B1 HFE TFPI LAT CCL3 SFTPA1 EPOR POR MAOB CCN2 RNF11 SELENBP1 UCP2 FCGR2B
RGS2 SLC14A1 CYP11B2 CHRNA4 FGF8 TNFRSF1B CYP2D6 ROBO1 FAS TERT CDH5 TOMM40 TTC12 TLR9 TCF7L2 THAP1 NOS3 SOD3 COMT TAC3 MIR150 CGB3 PTPRC MAOA COL1A2
IFNB1 SPARC AKR1A1 AMH CD36 TAS1R1 POU2F1 CYP26B1 TAS2R14 HOXA9 DCANP1 IRF5 CHEK2 PPP3R1 MUC1 FLT4 NR3C1 OGT CTCF MAPK1 ARRB1 CDC34 TOR1A GZMB FNBP1L
HEXB HTR3A CHRNA7 CLEC4M SIRT1 P4HA1 HDAC8 XRCC3 CDKN2B-AS1 CTSS CDK2 GJA8 SERPINB9 JAG2 VMP1 KIR2DL3 PALB2 CCKAR PER1 TLR3 HRH2 IL2RG TBXA2R EFNB2 COL7A1
RASL10B SAT1 TFAM KIR2DL4 ADA PIK3CG MIR130B HK1 FGA GLCCI1 AGT ATM SEMA3A NEWENTRY CALM1 HLA-DRB3 MICA MME TSGA10 ADIPOR1 MMP10 PKD2 EZR ARL2BP GAB1
NRG1 TADA1 TLR8 JAK2 IL4 HSPA1A CCR3 DDX3X ETS2 LMAN1 LPA SMOX HTT FBN3 FUS STAT3 IFNG ZNF804A FOXA2 PACRG CYP2C19 BDNF CYP11A1 HNF1A IL13RA2
STEAP4 EGR1 CYP17A1 EGLN2 F5 RETN ATG7 EZH2 CASR TACR1 LPL TLR4 MSH2 FLG KLF4 CALCA CREBBP MKKS PDLIM7 PAPSS1 CD86 ECE1 NUDCD3 SERPINE1 SMAD7
ADIPOQ BAX TP53BP1 PXN MMP16 IL1RN APLN IL17F MMP9 NFKB2 CD46 TSPYL2 CXCR3 NR3C2 ALB GHR PROKR2 TRPM1 APOA1 LTA VEGFA RASSF3 LIN28A PAX4 NGF
IL2RA CD24 HNRNPA1 PAX8 ACKR1 NAT2 HIPK2 TSHR SCD NPM1 CALHM1 WNK1 BID FUT2 CCN3 FOXP1 SLC1A6 ANXA2 PKP1 NTRK3 UGT2B15 ITFG1 PTGDR SELENOF UGT1A6
CDA ABCG8 IDE CNTNAP2 IL20 ESR1 PRKACA DYNLL1 GPX1 APOC3 MIR361 EGF FGF23 CFI MIR98 BCHE ITGA2 MYD88 CD40LG FGFR3 PSMD9 S100B KL PADI4 SLCO2B1
SELENOP TNFSF11 PTH AURKA LOXL1 CDK9 NOD2 PTPN22 SESN3 ST6GALNAC2 PTPRN BLK MYB LOX LHB HSPA1L PSEN1 LMNA MIR34C PTGES2 GRB10 ARHGEF19 MCCC2 ITLN1 RHO
MIP PPARG COG5 TAF15 ITGB2 PRKCA S1PR1 ACVR1 AHSG CIZ1 PRKCD MSX1 NPR3 LTF GCHFR CIITA TFF1 HLA-A SMARCAL1 PAX9 MT3 SOCS2 ACAT1 TNF TNNC1
OXTR ATOH7 ESR2 FGB TNFSF12 CHRD NPC1 CD7 BCL2L1 TAS2R38 CCL5 PSMB5 DAPK1 HTR2C SLC1A1 RIOX2 ARHGEF11 PGF CX3CL1 ABCC1 CBR3 SULT2B1 RXRA CHAT TNP2
PRKACB TNFRSF11B HLA-DPB1 FIS1 PLK1 BRCA1 NEFM FBN1 CD47 ITGA6 LRRTM3 SREBF1 CCR7 NOS1 ACTB CCR5 FGF10 EMP2 HPCAL1 SYP CFL1 CARD10 SIGLEC9 FASN FAAH
TUBB ACSL1 HMGB1 ANPEP NT5C3A AICDA DCK CNTN4 PDE7B TGFBR3 UCP3 NUMB E2F1 CCDC62 IL12RB1 TNFSF10 NUP85 MT1A IFNAR1 HLA-B MIR204 STX8 BMI1 TPMT C6
AKAP17A EWSR1 CFTR GSTA1 MIF TCN1 FADS2 PTGER3 IL6R SLC19A1 MAL2 WT1 ATF5 FASLG MC4R FSTL3 BCL2L11 SNAP25 PIP5K1A CYP2C18 CFH HRH4 SLC25A27 ZC3H14 GSTP1
LEF1 SLC6A3 IL1A SMURF1 LILRA3 FEV THRA GRIA1 TFR2 XIAP FGFR2 ANKK1 IGF1R CYP21A2 TNFRSF12A CFLAR SNTA1 KIR3DL1 PRL LEPQTL1 CRABP2 H2AZ1 CREBZF IL9R ADGRG1
SLCO1B3 HNRNPR CMA1 CSTB PARP1 APLNR GAD2 SLC24A5 LILRB1 EIF4ENIF1 SELP CDH1 ODC1 IL2 PLTP IL12B LRP6 RNASEL ERCC5 IRS1 MASP1 HRH1 MIR625 FABP1 MTHFD1L
SERPINA6 LRP1 PSMB2 UMPS TLR5 FAT1 BARX2 HABP2 CDKN2B LGALS9 F2RL2 PTH1R TP63 FADS1 BMP2 USP28 MIRLET7A1 AGER TNFSF13B TNFRSF10C BTG1 SCN1A IL12RB2 HOXA1 SOD1
CREM YWHAQ TPD52L2 RRM1 PYCARD PCLO XRCC4 HIP1R SLC22A8 RYR2 VEGFC MIR145 CD28 KDR SELE SLC22A1 PTPN6 HSPB1 AVEN CXCL9 DDAH1 IGFBP1 CLDN4 SLC2A9 POLR2A
RAB6A HPSE ITGB5 C1GALT1 IRAK4 GLG1 STAT1 TCF25 SQSTM1 PTPRJ NPPB MIR181A1 MTNR1B SSTR5 PIAS3 SOCS1 CRHR1 AR SLC6A2 KAT2B MUC5AC MYBL2 PTGS2 MTA1 TGFA
ABCB1 CCND1 ELN APP GHRL CA4 PAK1 SPINK1 JUN ZFYVE9 SSTR2 HIF1A ITGB1 MAPK3 ALDH2 NUDT1 TBX21 APOA5 TMEM106B CEBPA UBE2V2 DCN MTR HNRNPU APC
ITGB6 DCC MARK2 VHL DLL1 KLK5 HOXD10 CETP IL15 PRKN TERC NCOR2 CCL2 GJB2 NPC2 BTG2 NOD1 FGFR1 NOTCH3 PGR MIR30C1 HACD3 HES6 SYNM DTNBP1
SLC19A2 GSK3A MGAT1 MACC1 PCSK9 XAGE1B NRGN MC3R SLC22A2 SERPING1 IFNA1 LIPG RARA EPCAM AKAP13 STXBP6 ADORA1 NR4A2 GJB1 CCKBR CRTC2 VLDLR IL31 DOK5 EPHA2
VDR TP53 BLM BTF3 RELB LAPTM4B IL18 GNRH2 THPO TCOF1 LDLR APOB PARL WRN PDCD6IP PTX3 CDKN1A MMP13 AQP4 TUB BACE1 PTGDR2 OPA1 POU4F2 MMP12
PLAGL1 MTTP LRP5 HMGCR MC1R SMAD3 RCAN1 CST3 CRP KLRD1 SCNN1B C5 CAPN5 CD4 IL20RB TAB2 ERBB2 NAT1 IDO1 IL23R CASP8 SIRT6 GRIK2 DIAPH3 F2R
CYBA DNMT1 PROZ GRAP2 ASPN INHBA CD209 SELL HTRA1 INSIG2 IGFALS MASP2 GCG IFNA2 ARNT LAMTOR5 XRCC2 HCRT NRAS HLA-C RAB32 COL4A3 CTNNA1 PRKD1 ST14
RDH12 RYR1 MIR17HG MBOAT4 WASL TREX1 NPAT SLC10A2 SP1 IAPP MIR122 SOST RB1 GATA3 SLC22A11 MAPT P2RY12 ADORA2A CYP2B6 DUOX2 AKT1 KDM4C BNIP3 SLC4A1 CYP2A6
UGT2B7 NFKB1 MCHR1 OLR1 STMN1 GPX3 CUBN VIP HTR1A BCL2 COL17A1 SPP1 PSIP1 MMP3 VKORC1 EPAS1 BRIP1 PARVB SUMO4 CYP2C8 ALOX15 DNMT3B MTHFR BECN1 MYCN
THBD IL12A IRGM REPS2 CXADR NOG KRT2 HESX1 APEX1 SFRP1 CA2 DICER1 ELOVL4 APOF GSPT2 ADRB3 HSPA1B NTF4 KLK7 CA6 IGFBP5 RPS6KB1 NR1I3 MIR196A2 VDAC3
DPP9 MEFV GLYAT EIF4EBP1 ADRA2A RAET1L CDKN1B ZKSCAN1 SLC2A1 CEBPB TGFBR2 PECAM1 SNCA HGF IGFBP3 TIMP3 HLA-DPA1 CYP3A5 SHBG PTPN13 SMYD3 KRAS AIF1 TET2 MAPK9
RTN3 MTMR9 CUL7 IDH1 RBP4 ADD3 ADAM15 BTC MIR608 IL17A F10 KLRK1 DDAH2 CTNNA3 HCP5 ITGB3 PIK3R1 RAD50 ADGRL3 FKBP5 PREX1 HDLBP NR0B1 FJX1 NT5E
GARIN1B CDT1 IFNLR1 MGLL SLC30A8 FOXO1 GSTO2 SERBP1 H19 FSHR SECTM1 MIR27B LYPLAL1 MIR302A KCNMA1 SCG3 IL24 XDH IL5RA MMP7 SLCO1B1 L1TD1 MIR920 ADAMTS12 TIRAP
VEGFD PREP PLAU CD27 HSD11B2 TPD52L1 SLC28A1 SLC22A12 F13A1 NOS2 ATP1A1 IL4R CPB2 RHNO1 ZG16B ARL2 RAC1 NPC1L1 PLA2G4A EGFR IL1B SULF1 DISC1 MPO CHGB
KIR3DS1 NFATC2 CYBB MMP8 APOL1 DOT1L LMX1B ERBB3 DNAJB2 PLA2G4C TNFRSF6B C1QC DRD2 GJA1 IL6ST RASD2 SORT1 TFAP2A ABCC2 TYMP PTGS1 DPYSL2 CRB1 EFNA1 HLA-G
PAPPA HTR4 GSTM3 HSD11B1 PCK1 COMP SMS CLDN1 CMTM3 CDK1 OPRK1 FLNA MTOR PTGIS CNR1 HSPA2 PTGER4 MC2R RAD9A VIPR1 MIR146B ACE PPARD CTNS CHRNA6
ADRM1 SOX2 SLC11A1 B3GAT1 REEP5 NPBWR1 CXCL10 IFNL2 STX1A DPYS KCNJ2 HOXA10 FBXO32 CASP3 DAGLA MCL1 KRT8 OGG1 ERAP2 F7 CTNNB1 CARTPT CXCL2 MIR372 NDUFB11
ERCC2 G3BP1 HP ITCH GRIN2A MAVS CTSB B3GAT3 FOXP3 BTRC HNRNPH2 MDM4 SELPLG IFITM3 MOG BAG1 NTF3 CKM HSPD1 ZBTB33 CYP3A7 MUSK PEBP1 PTGIR FTO
INSIG1 TG SRSF1 QDPR PLAUR HSD17B1 ATP13A2 HLA-DQB1 KMT5A ITGA9 CCL8 GH1 TPBG INSR AVP CSTA IFNL1 PRF1 TMTC3 COL6A1 CCR6 HNF4A IFNL3 SFTPD CTSD
SYNCRIP NOS1AP MST1R IL19 IL7R MIR378A PGRMC1 SRD5A2 NEDD4 APOA4 NPHS2 PTMA F3 HTR2A ACHE VCAN GHSR MIR10B LRIG3 CLEC4A OPRM1 MECP2 MCF2L SLC28A3 S100A8
LONP1 DEFB103B DAOA AQP5 CAMP ATRX CYP19A1 LYRM1 STK11 E2F7 SPHK1 SPINT1 GABRA2 MIR210 ATXN7 ICOS CHDH SHH MFN1 LTC4S MIR199B KRT18 DRD3 ITPA MSMP
MIR146A ITGA5 UGT1A1 JUND SCN9A TNFSF4 USF1 ANXA6 TAP2 TAF1 LEPR ADD2 APOA2 FLT1 ALDH1A1 TSLP CYP7B1 CDH13 ANGPT1 ADRB2 MAP2K4 FTSJ1 NME1 ADH1B PLD2
TAAR1 SEMA4D PLD1 FCGRT ATR PDYN CDX2 TLR1 TGM2 RMDN3 EPO TNFRSF8 KIF1B BIRC5 STS KCNH2 CDC42 AJUBA SOX4 HNRNPK CLEC7A CRH KIAA0319 TRAP1 IL10RA
GJA4 CLEC16A FABP3 MIR196A1 RASSF1 ADRB1 DPP8 FTL CD1E FLT3LG TUBA1A MYO9B ITGA2B RPL18A GSTT1 IL10 KCNMB4 E2F8 IL13 MMP1 ADCYAP1 VCP TRPC6 PDS5A TLR2
CD40 CXCL12 CAMK2A HMOX1 PCNA TRPC3 HLCS AMPD2 PLA2G7 EN1 FHIT CYGB FDPS F2RL1 SCARB1 MIR1231 TMEFF2 LTBP1 CEACAM1 PBX1 CCL3L1 CDK5R1 NPY NECTIN2 DNAJB6
SERPINF2 PPARGC1A HLA-DRB1 ICAM1 ELAVL1 P2RX7 CACNB2 RAF1 ITPR1 MST1 IFT140 KISS1 CDKAL1 RELN ASCL1 BCL11A THRB HACE1 MKI67 AVPR2 STAT6 SLC6A4 FABP2 KCNE1 CA3
KIR2DS1 ABCC4 NCSTN ERAP1 MRE11 COPS5 IGF2 S100A9 CAT KISS1R GABBR1 RRM2B KITLG NPY2R ILF3 MIR107 MMP11 ADD1 ADAMTS1 RHOB ERCC4 TBK1 CCN4 PINK1 FST
MYH9 LIPC CBX5 AMBN CYP1B1 S100A4 SMN1 KIF6 BRCA2 LUM CTSK GSTM1 DLG5 HLA-DQA1 GNB3 NKX3-1 WDPCP GDNF PCA3 PLAT CERS6 FGF2 CCR9 ERBB4 CYP1A1
MTAP LILRA6 PF4 DIO2 STARD3 ANK3 LMO1 CYP27B1 LRRK2 ACTA2 TPH1 FABP4 FCGR3B CTLA4 GDI1 TRAF1 CYTH1 IL16 CRHR2 CAPN10 SKP2 GAA IRF1 FGG ACTN3
CHRNA3 ALOX12 HEXIM1 CD6 MUC5B LAPTM5 IL6 IFIH1 NR1I2 CD44 SOX9 ANP32CP ENPP3 FOLH1 ADAMTS13 IDH2 KCNQ1 PON2 PROS1 CHRNB4 ZNF512B PTK2 MMP2 RNASE7 DROSHA
ABCG2 ABCC9 FGF1 TNFRSF1A VTN GCLC MBL2 CRCP RGS4 HPX WWTR1 PON3 MET FLT3 PRKCE GGT1 DLG4 GC SMARCB1 SHC1 GNRH1 CXCR4 CX3CR1 TARDBP TMEM18
SMPD1 CDKN2A ABCC3 ERCC1 SHMT1 C9 BTBD9 BTK SOD2 HTR1B CLINT1 CYP3A4 HSP90AA2P APOM ARF1 UPF1 XPC GIP NCAM1 PROC ITGAM BSN CYP4F2 DSG2 SCN8A
CXCL14 KLK3 CPT2 MSN DCLRE1C
